clubbed small intestinal villi
Mus musculus, Mouse Genome Informatics, Mammalian Phenotype annotations of single-gene genotypes

club-shaped small intestinal villi with tips broader than the base; usually accompanied by cytoplasmic swelling and vacuolization

Identifier: MP:0014084
Synonyms: club-shaped intestinal villi; intestinal villous clubbing; intestinal villus clubbing
Parent terms: is a abnormal small intestinal villus morphology

Genes whose perturbation gives this phenotype (1):
- Lama5 (laminin, alpha 5): Lama5<tm1.1Mggte>/Lama5<tm1.1Mggte> PMID:28735299
